# CDK13 (cyclin dependent kinase 13)

Organism: Homo sapiens
Source: KEA3, ARCHS4.coexp library
Content: genes co-expressed with the kinase across public RNA-seq samples

Co-expressed genes (300):
TET2, BLTP1, STRN, TPR, PIK3C2A, ASB4, KAT6A, NF1, FRYL, RPS4XP5, ATXN7, SYNE1, CLTC, HERC1, ATM, BIRC6, TNPO1, KMT2A, EIF4B, ARHGEF12, SPTBN1, MARF1, POLR1A, UHRF2, DOCK11,
NCKAP1, PSME4, BAZ2A, TRIP12, NIPBL, USP7, PNPT1P2, PRPF8, SYNE2, PCM1, UBR5, ZNF37A, GCN1, KDM7A, IGLV3-13, HERC2P4, MAP3K2, DIP2B, PPP1R15B, AHSA2P, SRIP2, OR2B8, DCLK3, NFAT5, CEP350,
MKLN1, TRIO, CDK12, HNRNPU, UTRN, OR5AK4P, MAN1A2, SSH2, MYH9, VN1R28P, ICE1, SP1, ACAP2, CNOT1, SFT2D2, KDM3B, OR4A18P, DYNC1H1, OR5D13, CHD2, SMG1P3, VPS13A, DDX6, NOL6, DDX42,
FBXO15, NRSN1, IGF2R, WNK1, GOLGB1, ATXN2, PDE7A, MLLT6, VN1R10P, ADAM32, SETD5, RICTOR, KMT2C, USP34, MSL2, NSD2, ESYT2, VPS13D, POGZ, TRRAP, UBR4, TNRC6A, SP3, SNRPGP11, WDR26,
NR2C2, LARP1, HPRT1P1, TSC22D2, NUMA1, ZBTB40, RNASEL, RPAP2, PRRC2B, UBE3C, ZNF471, KRIT1, ACIN1, RNF169, CREBBP, INO80, PCF11, OR4A10P, ATXN1L, DEFB105A, ZC3H11A, CHD8, PICALM, LYST, MIB1,
ZZEF1, BAZ1B, ZDHHC20, PLCG2, MAP3K1, MYO9A, EP400, ARID1B, PHF3, PANK3, ASXL2, ZNF286A, SETD2, PTAR1, RPS7P2, SCAF11, SUPT6H, HERC2, ROCK1, ZNF217, CUL1P1, MTOR, OGT, DLG1, TRAPPC3L,
TAOK1, GTF2I, GATAD2B, MPRIP, SLK, SMG1P1, NIN, AHCTF1, SEC16A, GXYLT1P4, ROCK2, CKAP5, LNPEP, SMCR8, UHMK1, PRDM2, UBP1, CDADC1, KMT2D, PDPR, MACF1, ELK4, SPDYE6, TMEM131, PTBP3,
ERBIN, DDX17, AFF4, TNRC18, ATP11B, XPO1, AHNAK, WAC, TAF1, CEP192, MDN1, FAM120A, JMJD1C, HECTD1, CENPI, PPP4R2, CCDC88C, ECPAS, RANBP2, DYRK1A, CSNK2A2, RBM15, CHD4, HUWE1, USP24,
IQCF3, SCAF8, MED13L, SPTAN1, RBM26, TRANK1, SMARCA2, EP300, ZXDC, DIDO1, UGGT1, MED13, PUM2, CHD1, TASOR2, TRPM7, ANKRD17, PDS5A, ASH1L, NOTCH2, ARFGEF2, UGT2B25P, SRRM2, MCM2, DDI2,
SETD1B, ZBTB37, PCNX1, HIPK3, BLTP2, WDFY3, ZNF609, RIC1, DNAJC13, BOD1L1, SETX, NUP98, UBTF, NSD1, CYP2A7P1, DST, IQGAP1, PPP4R3A, KDM5C, MGA, SMCHD1, AGFG1, CPNE3, SMG1, ZFP91,
GPBP1L1, TASOR, NUFIP2, AFF1, KRT18P26, QSER1, SPG11, ATG2B, KLF13, CYP46A1, BUB1P1, SZT2, DMXL1, FRK, KMT2B, CHD3, SFPQ, DICER1, NUP153, PRKDC, BRWD3, DENND11, PRR11, ADAR, RIF1,
COL6A4P2, FOXK1, YEATS2, OSBPL8, ALMS1, ANKHD1-EIF4EBP3, TLN1, ARID1A, SUMO2P18, VPS13C, SUZ12, SOS2, SMAD4, MTR, ARFGEF1, AKAP13, CREBZF, PURB, SPEN, KTN1, ASXL1, MYCBP2, LRBA, TCF20, IPO7
